# positive regulation of glycogen catabolic process

Organism: Escherichia coli K-12
Source: Gene Ontology annotations
Aspect: biological process
Evidence codes: IDA direct assay

Any process that activates or increases the frequency, rate or extent of the chemical reactions and pathways resulting in the breakdown of glycogen.

Genes annotated directly (1):
- ptsH (phosphocarrier protein HPr): acts upstream of or within, IDA PMID:9334229

Identifier: GO:0045819
Synonyms: positive regulation of glycogen breakdown; positive regulation of glycogen catabolism; positive regulation of glycogen degradation; positive regulation of glycogenolysis; up regulation of glycogen catabolic process; up-regulation of glycogen catabolic process
Parent terms: is a regulation of glycogen catabolic process; is a positive regulation of catabolic process; is a positive regulation of glycogen metabolic process
Regulates: positively regulates glycogen catabolic process
